Regulator: BATF (basic leucine zipper ATF-like transcription factor)
Organism: Homo sapiens
Source: RegNetwork

Targets (506):
IGFLR1, GRAP2, DSC2, UPK3BL1, IL21R, P2RY11, GPR65, CCR7, APLP2, PROM2, TNFRSF8, TGM1, CD22, SLC13A3, RSPH1, EBI3, RHEX, GPR18, RFTN1, AGR3, NAPSB, GNGT2, IL4I1, ITGB7, SPN,
POLI, GALNT1, NPNT, BCL2A1, NECTIN4, ADGRF1, RFFL, DSG3, SH3RF2, COL1A2, HLA-DPB1, FAT1, RABGAP1L, CD2, LSR, KLF1, GREB1, IL23R, S100A11, DENND1C, UBE2G1, PTAFR, IKZF2, RHCG, RAB8A,
ADTRP, CA2, CSF2, SLC41A2, TRAF3, EPGN, HMSD, PPM1M, CHD6, TLR1, HSH2D, TSPOAP1, MSX2, GSDMC, MTRNR2L2, MRPS10, SRPX, CBX5, PTP4A2, TSPO, SEMA3C, LAT, NOD2, RAB38, IGFL3,
SMARCE1, NMT1, TNFRSF13B, RASSF2, KRT13, NCOA3, CARINH, TLR10, CRYBG1, CLDN1, IL16, IL1R2, SLC39A5, CD200R1, BLK, RBM25, PKP1, CARM1, ASXL1, MMP10, PRNP, LY86, ANKRD30BL, GPR15, SLC7A8,
ALDH3B2, RHOH, IKZF3, LAMC2, BCAS1, MGLL, KRT6C, KRT17, TFF1, RNASE7, SH2B3, LYL1, SLC9A1, ADGRF4, LITAF, NR0B2, HSP90B1, TRAF1, HEPHL1, CRCT1, CAPS, TUFT1, SLC4A4, AIG1, CRYZL1,
JUN, ITGAL, GLI1, CD86, PRDM1, MYH14, NFKBIA, PLA1A, CYP27B1, CD44, IL1RN, PSTPIP1, IPCEF1, ERP29, CRTAM, FGFR3, FXYD3, ETV4, TNFSF14, HVCN1, TNS4, CLEC17A, OPTN, RDX, CYB561,
C19orf33, MAP3K14, SEMA3E, RECQL5, ADGRG5, SERPINB5, CCL3, UBC, THSD4, ZCCHC7, NAPSA, PFKFB3, BATF, ANXA3, TSPAN12, GFI1, KRT19, IFI35, VTRNA1-1, CEACAM5, HLA-DQA1, HLA-DQB1, SCEL, SPIB, NLRP3,
TNIP2, CLEC2D, WDR74, ST3GAL1, CDKL1, AP3M2, ARPC1A, DARS1, ZNF365, JUNB, IL12RB1, CEP15, IFIT1, CNPY3, DEGS2, FUT8, BID, SOX15, FAHD2B, RAB11FIP1, EGR2, GJB5, KLK8, DDIT3, GSDME,
GBP6, RUNX3, GJB3, ALOX15B, TP73, PLEK, EHF, GPR15LG, FERMT1, SNAPC5, PIK3CG, FLG, C1orf116, SCIMP, APPBP2, CIITA, PLK1, MTRNR2L1, FCER2, TMEM154, TSPAN14, SERPINB7, IL10, XG, IL1A,
SRCAP, RCL1, MMACHC, CALML3, DSC1, DYNLL2, SULT1A4, POLR2E, KRT15, ERBB3, RAPGEFL1, CCR9, LINC01845, SERPINE2, ARID3B, MAP3K5, CALML5, IFI27, WWOX, NEK6, GJB4, GCLC, IL36G, TACSTD2, ST14,
LCP1, IGFL1, STX17, SERINC2, CLDN9, UPK1B, CACNG4, DYNLT1, AFF3, THBS1, PRKCB, SCAMP2, EIF4A2, TMEM150C, FUT3, KRT6A, ROCK1P1, CENPM, KLC3, KSR1, SYTL2, ARSB, PERP, ITGB1, DMKN,
EPS15L1, MTRNR2L8, KRT18, GPR25, BHLHE40, DTHD1, NIBAN3, TRIM69, GPR183, MAP1LC3B2, NCF2, CTSZ, SLC1A4, NUCLEOLIN, LIMK2, PTHLH, RNF213, FOXO3, TAC3, MGAT5, CA12, DDX17, GATA3, TLR7, TRAF3IP3,
SDR42E1, ITGAX, PALLD, TLR6, ZBTB17, KMT2B, MSC-AS1, DUSP5, PPM1D, KIAA0930, CHD3, SERPINB13, UBALD2, CDCA7L, BORCS6, DMRT2, MLPH, CCR5, ZC3H7A, MALAT1, KRT5, JUND, PTPRE, SBF2, TP53AIP1,
MYO1B, ST6GALNAC2, PRR15L, STARD13, FREM2, LTB4R2, ADM, KRT16, FOS, SFN, TMEM116, CFAP263, HLA-DRA, TNFRSF17, FBXW7, NUBP1, HLA-DMB, FABP6, AUTS2, GRHL3, SEMA7A, FANCA, BCLAF1, CCDC28B, HLA-DPA1,
DUOXA1, SMAGP, VTRNA1-2, ICOS, HCST, P2RY10, KRT1, GPR31, PTPRC, SLC2A5, SART3, AFTPH, TUBA8, ARHGAP32, ALOX5AP, RGS12, IRAG2, AMZ1, TMEM156, ZC3HAV1, P2RY8, PYGL, VGLL1, SERPINB3, SERPINB10,
RPS6KA1, GSC, ZNF750, UPF2, IQCE, UPK2, STK17A, TNFRSF13C, MAPT, SKAP1, KLF6, CLLU1, VIM, DSG1, HCAR2, SBSN, KRT222, AGR2, EVL, CTU2, MDFI, CASP14, SPDEF, ANO1, TBX21,
IVL, DNAJC18, LILRB1, KRT75, TRPM4, PDCD1LG2, ITGB4, IL20RB, ICAM3, ASCL1, INPP4B, DUOX1, EIF4E, SLC16A14, CYP1B1, A2ML1, C16orf54, PPP2CB, CD59, ETFB, ISCU, SYTL3, LAD1, CCDC163, DUSP22,
KRT31, STX5, GPR55, GSDMA, MSC, MPEG1, RUBCNL, PGCKA1, ZBP1, CORO1A, CCNK, CUEDC1, FMN1, SDR16C5, RPS6KB1, WRAP73, YAP1, SERPINB2, ALS2CL, KRTDAP, DLK2, RASAL3, CD70, PKM, LGALS7,
ARHGAP27, CALCR, LAPTM5, CD19, PSMB9, CCDC102A, LYPD5, RUNX1, DCAKD, CCR10, MX2, TFPI2, HLA-DRB1, APBB1IP, SULT2B1, ZG16B, POC1B, ZBTB32, KRT14, PLCG2, ASB2, LAMA3, PGK1, GPX4, CLNK,
PTPN3, CAPG, CTSV, SLC35D4, MZT2B, IRF2, LGALS7B, GNA15, TPD52, IL1B, CD37, GPR132, MYL2, BCAS4, TINAGL1, SP140, LDHA, HLA-DQA2, TP63, AFAP1L2, CDKAL1, APP, HLA-DMA, ZNF267, LIPG,
DST, GPR87, LINC01588, FRMD6, PARP15, SNX20
